microRNA set: PDP2
Species: Homo sapiens
Database: miEAA, NPInter mature

microRNAs (19):
- hsa-miR-92a-1-5p
- hsa-miR-25-3p
- hsa-miR-30c-1-3p
- hsa-miR-30e-3p
- hsa-miR-3163
- hsa-miR-30a-3p
- hsa-miR-92b-3p
- hsa-miR-367-3p
- hsa-miR-20b-3p
- hsa-miR-7-2-3p
- hsa-miR-30d-3p
- hsa-miR-651-5p
- hsa-miR-1258
- hsa-miR-448
- hsa-miR-7-1-3p
- hsa-miR-363-3p
- hsa-miR-153-3p
- hsa-miR-30b-3p
- hsa-miR-32-3p
